Organism: Homo sapiens
Source: miEAA, miRBase Cluster precursor

microRNAs (2):
hsa-mir-3960, hsa-mir-2861

microRNA set: chr9 127785833 127786007
